CD8 T Cell memory - Blood
Homo sapiens, Enrichr library HuBMAP ASCTplusB augmented 2022

Set type: marker genes of a cell type
Resource: https://hubmapconsortium.github.io/ccf-asct-reporter/

Genes (105):
ADGRG1, ADGRG5, ARFGEF1, CARD11, CCL5, CD2, CD247, CD27, CD3D, CD3E, CD5, CD6, CD7, CD8A, CD8B, CD96, CLIC3, CRIP1, CST7, CTSW, CX3CR1, CXCR3, CXCR6, DOK2, ELF2,
EOMES, EXOC8, FASLG, FCMR, FCRL3, FCRL6, FGFBP2, FLT3LG, GAPVD1, GNLY, GRAP2, GZMA, GZMB, GZMH, GZMK, GZMM, IKZF3, IL12RB1, IL18RAP, IL2RB, IL32, ITGA1, ITK, JAKMIP1, KLRB1,
KLRF1, KLRK1, LBH, LCK, MKLN1, NCR3, NKG7, NLRC3, PCED1B, PDZD4, PDZD8, PKN2, PLAAT4, PRF1, PRKAA1, PRKCQ, PTGDR, PTPRCAP, PVRIG, PYHIN1, RC3H2, RP11-1094M14.8, S1PR4, S1PR5, SAMD3,
SCML4, SEPTIN1, SH2D1A, SH2D1B, SH2D2A, SIRPG, SKAP1, SLA2, SLAMF6, SMAD4, SPOCK2, SPON2, STAT4, TAB3, TBC1D10C, TBX21, TIGIT, TRAC, TRBC1, TRBC2, TRDC, TRGC2, TRGV10, UBASH3A, VCPIP1,
XCL2, ZAP70, ZBP1, ZNF683, ZNF831
